# glioblastoma

Organism: Homo sapiens
Source: Harmonizome dataset GAD Gene-Disease Associations
Set type: disease
Association: gene-disease associations curated from genetic association studies
Measurement: genetic association by data aggregation from genome-wide association and other genetic association studies

Genes (15):
SSBP2 MGMT HLA-DRB1 PDGFRA HLA-A HLA-B IDH1 HLA-C CCL2 CX3CR1 TP53 GNB3 APOE NFKBIA EGFR
